Set: MEWO
Species: Homo sapiens
Database: Harmonizome dataset Klijn et al., Nat. Biotechnol., 2015 Cell Line Gene Expression Profiles
Description: Human skin malignant melanoma cell line. (BRENDA Tissue and Enzyme Source Ontology, BTO_0003301)
Set type: cell line
Association: gene-cell line associations by differential expression of gene across cell lines
Measurement: gene expression by RNA-seq

High expression (841):
PNLDC1, TPCN2, SNHG16, SLC16A6, WIPI1, LMTK1, SNORD1C, MSANTD3, INVS, PARD6G, RPL23AP82, SH3PXD2B, PFKFB4, MAP3K3, COA4, NDUFAF8, SNORD1A, MIR635, KCNAB2, TBC1D16, SHTN1, TMEM138, ZNF749, SLC49A3, NPLOC4,
SEPTIN9, NARS2, MGAT5B, CEP131, USP36, JMJD6, TEPSIN, TNFRSF14, METTL23, TTYH3, BEST1, SPHK1, WBP2, TRPV4, RPS6KA2, PRKAR1A, UNK, TDRD3, GGA3, OXLD1, STRADA, PLEKHM2, MTFR1L, MRPS7, CD68,
CHMP6, SELENON, HMG20B, PLOD1, TRIM65, GXYLT1, MTMR9LP, VAT1, FAAP100, ANKFY1, PSAP, ST6GALNAC2, PRPSAP1, EGFL8, MFSD12, MGC16275, BACE2, MAD2L1BP, TEKTIP1, EMSY, MXI1, AQP6, DOCK7, DDX42, FARP2,
LRRC47, KPNA2, ALMS1P1, TIMM22, MRPL38, ITGB1BP1, VWA1, TIMP2, PLXNB3, SRP68, MBP, ZNF593, KAT2B, ILKAP, SLC25A11, DLEU2L, TRAK2, COG1, MYO9B, LGALS3BP, TEN1, FAM53B, GSTO1, MLX, CA14,
GNPTAB, TOM1, AMZ2, TGFBRAP1, ENO4, CD63, SLC5A4, TBX19, USP35, FNTB, CYB561A3, SBDSP1, SLC39A6, VPS18, TXNL4A, RPL38, DYNC1LI2, TOLLIP, GAB2, APC, VKORC1, CNP, WDR81, ACOT7, TEKT4P2,
RER1, CHURC1-FNTB, DPH1, ZFYVE16, AMMECR1L, LINC00673, TCIRG1, PPT2-EGFL8, KCTD2, TEX2, TTYH2, GPM6B, UBE2O, BIN3, PLEKHG4, DCAF7, BBS5, UBAP1L, STX17, SEMA4C, TMEM94, L1CAM, SDF4, NHSL1, BIRC5,
TCFL5, NIM1K, SGSH, BAIAP2, HELZ, KCP, TMC6, MSANTD3-TMEFF1, KIAA0930, SDCBP, ATP5PD, APBB1, NUP85, CTNNB1, SLC66A1, VCF1, OVCA2, EEA1, EXOSC10, ABL2, LONP2, SLC67A1-AS, SDHB, TPPP, FRMD6-AS1,
MFN2, LOC646471, SLC27A3, PSEN2, LOC100505564, INTS2, CTSK, PHACTR1, MRPL58, MYSM1, TACO1, ALG8, SFT2D2, LAMTOR1, BRIP1, ATOX1, GPR137B, SASH1, NAV2, VPS53, RAB5C, MOB1B, SNRPGP15, ARAP3, ECM1,
NR4A3, LOC100133039, HSBP1L1, KIAA2013, MRPL57, C17orf58, KLHL21, CREM, ASAH1, TBC1D7, CDK2, CAPN3, FAM168A, TRIM2, DDOST, INCENP, CTSZ, UNC45A, GPD2, MITF, FBXL4, SLC26A6, ZZEF1, NT5C, PRXL2B,
VAMP3, DYNLT3, R3HCC1L, SHPK, ACTG1, CKMT2-AS1, LOC100128105, PSMD12, MOCOS, ANKRD39, LINC00674, ITGA7, KCTD21-AS1, CAMTA2, DPP7, NBPF3, INPPL1, LRPAP1, SLC22A1, SORBS1, EIF4A3, TANGO2, NAT9, PPFIA1, SLC43A3,
CLCN3, TSPAN10, SLC26A11, VMA22, SDC3, ATP6V0C, NPHP4, PMEL, SPCS2, NDUFC2, VEGFB, EMC1, USP32, SEMA6A, SLC38A10, ANKRD9, WDFY1, MIR1181, AVPI1, SLF2, ABCD1, CLPB, DNAJB14, ARAP1, CTTN,
CAPG, ITPKB, LONRF1, SKIC8, RELT, TMEM101, LONRF3, PIN1, PAFAH1B1, CRTAP, MIR4691, HLA-F-AS1, SEPSECS-DT, DDX5, RPS6KA5, LOC100130357, IFT81, SLC1A4, FBXO44, PROS1, INPP5K, LOC100128077, MAP3K11, SCCPDH, KLHL17,
GNA13, ISG20, ITGB8, RNASEK, LOC100506124, DAB2, MLANA, NOL11, MREG, PSMC5, IGSF8, APOLD1, FAM87B, NDUFC2-KCTD14, ADGRG1, SAP30BP, ENGASE, ATP6V1C1, SMARCD2, CHPT1, SNORD25, FADD, NEU3, EXOC7, KLHL41,
AKR7A2, BTBD19, GNPDA1, ZNF197, ACSL3, CEP95, GPAT4, BLOC1S2, MYO5A, RABL2B, UBAC2-AS1, ABR, FHOD1, TLK2, DDI2, GALK1, STXBP1, MCOLN1, SLC6A8, EMC6, USP48, MIR3911, RAB27A, LOC100505870, CKMT2,
SNX9, PCMT1, VPS13D, PPP1R3B, GRB2, FLACC1, KCNJ13, INPP5F, UAP1L1, TEN1-CDK3, IFI27L2, SMPD1, UBL3, ECHDC1, ZFP91-CNTF, THBS2, TACC1, PANK4, GK, CYP2U1, DNAJC16, SPAG7, CCDC30, DVL2, OSTM1,
IGF2R, MINPP1, LINC00115, FAAP20, FTSJ3, TFAP2A, DUBR, UBALD2, MIR3064, WASHC2C, PGS1, NGFR, GPNMB, CAVIN4, U2AF2, SSU72, NHSL1-AS1, BRSK1, SNX30, FAM174C, NPHP3-AS1, MICAL1, RNF121, LOC100506014, SGSM2,
DHX33, TSEN54, ITGAE, TNKS2, MIR5047, RAB6A, MELTF, INTS4, DEF8, GNAT2, FMN1, DEXI, SLC15A4, RETREG2, CFAP61, LHB, LINC01588, PLEKHA4, GPR180, TRIM62, DIP2C, MMEL1, DFFB, RNF169, KCTD21,
RAB38, MYDGF, ZFP91, SH3BP5, AKAP11, MRPS26, ZBTB17, PEX39, KIAA1549L, ARFGAP1, ICMT, LOC100287042, PLEKHO2, CLCN7, CDC37, LYSET, WRNIP1, ZCCHC9, SNX17, BFAR, LGALS3, ACYP1, RETSAT, LPCAT2, RAD51D,
TWF2, RENBP, OLFML2A, SLC24A5, USP53, TMED3, PGM1, AP1S2, TMPRSS5, FCMR, MED15, GAS2L3, ADAM11, TK1, TRADD, MUL1, UPP1, SNHG8, FIG4, NAGLU, MELTF-AS1, TMEM225B, SGK1, ARAP1-AS2, H2AC20,
QDPR, SLC25A19, DERL2, PACSIN2, DPH3P1, TMEM64, TMEM201, SPECC1, KCTD7, NPPA, SETD9, LBX2-AS1, AURKAIP1, PARK7, MDGA1, NAB2, ATP1A1-AS1, LOC100134368, ATP6V1B2, TEX10, SLC35B2, NEDD4L, MAD1L1, OAF, GLUD2,
CABLES1, RABEP1, PIGY, GLMP, BAHCC1, MEIG1, NDUFB7, ZNF697, H2AZ1, C19orf12, ANKRD36BP1, CPQ, TFPT, ANXA5, ATP1A1, ZDHHC24, LDHC, LAT, RNMT, PRR7, TBC1D14, DYNLT4, ABCA5, CPTP, MIGA1,
TLNRD1, TOLLIP-DT, USP46-DT, CDS2, ZBTB40, PDE4B, TYSND1, MIR1178, SSH1, ABHD6, AGAP2-AS1, CCDC171, IGFALS, NDUFB8, GOLGA4, FDX2, PLXNC1, TAF1C, MCRIP2, INPP4B, ZDHHC11B, SLC23A2, HSD17B1, TYK2, ACER3,
GALNT2, FBXO7, IGHMBP2, ZACN, SHFL, FRMD5, ATP13A2, HS1BP3, ANKRD54, PAG1, SNORA24, HSD3B7, MICOS10-NBL1, ANKRD28, LINC01465, KIF3C, EID1, UCKL1-AS1, ATP6V1F, PEBP1, UQCRC1, LAMP2, BECN1, NRBF2, ARHGAP5-AS1,
LOC729603, DCDC2B, SRM, MRPL41, SORT1, CBX8, SNORD104, COX7A2, CD109, MIR658, FPGT, DIPK1B, PLEKHH1, RETREG1, BAMBI, PLEKHB2, CRELD2, ARSG, POLR3G, STX7, MIPEPP3, C1orf216, FAM167B, NPL, LOC100130548,
THAP12, TIMMDC1, SMIM29, BCAS3, AHRR, MTOR, UBE2J2, BAP1, SNORD15B, IGSF3, MC1R, H2BC13, ENTPD6, NAGPA, PFN1, DNAAF1, MIR637, NBL1, RAI1, RPTOR, MED13, TMEM51, XYLB, MDH1, METRN,
RASD2, SHC4, CTNS, ZBED3-AS1, BAIAP2L2, POMGNT1, FNIP2, FGFBP3, CTSD, MARVELD1, A1BG, SYCP3, COPS8, MIMS1, HSF4, LOC100287896, SPCS2P4, AKT1, NES, CEND1, OPHN1, GSN, REV3L, EIF4A1, MERTK,
FPGT-TNNI3K, QKI, SUMF1, TNFRSF19, PEX10, POLG2, SEMA3B, ZNF326, RPS28, NAGPA-AS1, NCKAP5L, CIT, AMZ2P1, SPATA2, SAAL1, IDH3A, VAC14, CPEB2, PLSCR1, ACAA1, CIAO3, HSBP1, ARHGEF11, LYST, FCHSD1,
FAM20A, RGS12, CCDC47, GREB1, ARL2BP, SIRT2, SH3TC1, RNF213, SMIM12, YIPF1, METTL2A, PEPD, VAC14-AS1, TULP4, SNORA48, LOC100287808, TMEM168, SETDB2, POLR2L, KIF28P, ZC3H13, ACOX1, GALE, SF3B5, MRPL20,
PSMC3IP, H3-3B, MIA-RAB4B, LINC00539, EID2B, CYP27A1, VDR, AKAP6, HEXA-AS1, LYPD1, LINC00339, RPS3, ZFYVE26, PIN4P1, IL16, USP27X, FYCO1, HPS4, PAAF1, DMXL2, COL9A3, TUBB3, ERP44, DUSP4, PFKP,
TMEM229B, C2CD3, PIK3CD, SMAD5-AS1, ARMC9, TRIM23, MAPKBP1, G3BP1, TRIM3, DPY19L2P3, ZNRF2P2, RCHY1, RAPGEF1, NAT14, MAP3K12, FLOT1, OTUD7B, LPIN3, EIF3G, NUDT9, PITPNC1, COMMD4, ARLN, MST1P2, GRSF1,
PMP22, PYGL, MIR3176, COX8A, TMEM192, SHROOM2, KIFC3, GADD45GIP1, PCBP4, GORASP1, CBX4, BNIP3L, BTN2A2, SPATA13, TIMM50, HEATR5A, SNHG9, RFLNB, CBR3, PPT2, AGPAT1, PIGN, ACADSB, IL12RB2, RNASEK-C17orf49,
HDAC4, PRADC1, LSM10, THAP3, RAD54L2, ACSBG1, ZC2HC1C, FAM86DP, PRKD3, ELOA, PARD6G-AS1, PXDC1, TUBB4A, DPM3, SCARB1, GPI, GJC1, CAPS, LNPK, TYMSOS, RSRP1, ARRB1, MRPL4, CCDC43, NPC2,
GNRH1, IL1RAP, CHST6, APPBP2, HES6, TMEFF1, KCNIP4, RAB5B, URB1-DT, VPS8, SMCR8, ENO1, CARD14, SEMA4F, STAMBP, SNORD103A, GAS6-AS1, TMTC2, LOC100507395, GOLGA7B, CHAMP1, CNEP1R1, UVRAG, SNORA68, DGKQ,
RRAGD, SCYL2, MTMR6, ATP7A, KLHL36, RTL8C, PPP6R3, ZCCHC14, TENT5A, GRN, MCC, DIP2B, ANKRD44, RASIP1, SLC18B1, ACVR1C

Low expression (614):
CPD, GOLPH3L, GOSR1, IPO8, RAPGEF3, MED21, C11orf65, UBAP2, NCBP1, KRTCAP3, L3MBTL1, SIK2, PLPPR3, DCAF12, SGF29, ZEB1-AS1, MFAP3, NOL8, ACRBP, RIGI, SECISBP2, SLC38A1, LOC401127, ESAM, LINC01061,
KATNIP, IFT172, U2AF1, TSTD2, HNRNPK, FUBP1, PRKAB1, LPCAT3, PCCB, B3GNT4, UBAP1, ZNF518A, NF1, JRKL, SMU1, ZNF384, NSRP1, MAP3K13, SEC61B, PYGM, ZNF558, ANKRD24, COX7A1, TRMO, GNAS,
ANKRD13C-DT, THADA, MSL2, EPB41L4B, LOC100129033, ZBTB5, NFX1, MED17, XPO6, MYLK2, ANP32B, POLA2, ZNF784, PDXK, VWA7, SGPP2, TMOD1, ZNF140, TFDP2, FAM120AOS, ERMAP, CSTPP1, MIR497HG, THSD4, STRAP,
DCAF10, DCAKD, CCDC97, LOC100129534, BCKDHA, SPA17, FANCC, DYNLT2B, NEK8, PRPF3, NAA35, MAGOHB, SULT1A1, TMEM45B, DDX47, AEBP2, BACC1, PTAFR, IPPK, STMP1, SPTLC1, SLC30A1, LRRC17, LOC100506538, SENP8,
ZDHHC2, ZNF10, C12orf57, MORC2, ZNF561-AS1, UNC13A, PHF20, MEPCE, DDX6, PFKFB1, BUD13, ALG2, FKBP5, CLSTN3, MUC1, H2BC6, FAM171A1, OCLN, KDM5A, CWC15, APTX, RESF1, RAPGEF4, MCM3AP-AS1, HMBS,
HOXB3, USP5, ZNF876P, TUFT1, NMRK1, MRPL51, SACK1E, ABCA12, MCL1, ZNF695, CFLAR, NGEF, LOC100652768, HACD2, LOC100507306, SMC5, RNF26, CNOT4, SSC4D, SINHCAF, UPK2, FAM169A, SLC43A2, MIR4321, CHST7,
IQCH, APOL1, FAIM, TGM1, ALDH2, TAF1A-AS1, FBXO45, INTS7, SUZ12P1, ANAPC13, EED, TTC9, DNAH5, TBC1D30, TOP1, NDUFA9, GATD3, PODXL, SCARNA10, LOC100131373, ZW10, SESN2, GGPS1, PLAA, NIPAL2,
PEX5, DRC12, ANKRD31, FLJ13224, CEACAM19, BEND7, RPSAP9, TPBG, IL15RA, FGFR1OP2, KMT2A, EFCAB12, ROCK1P1, ACRV1, MLF2, HNRNPH3, RBM7, ZFP69B, BBS1, DNM1L, SPATA24, BMAL2, TBX1, RNF38, RBMX,
MPZL3, SIDT2, CENPP, AKAP5, MMRN2, BIRC2, TRAPPC10, KCNMB4, PPP1R15B, CLTRN, INTS8, HLA-DOB, OSBP2, PIGO, HIKESHI, TUT7, KLRA1P, B4GALNT3, STX5, ZNF251, TNFRSF25, RRP1B, EBP, ACKR2, VAMP8,
LOC100506499, ARCN1, NFRKB, CYP51A1, TMEM39B, DENND3, HINFP, PPP2R1B, DCUN1D5, SP6, ANKAR, ING2, BCR, MFNG, CD72, PTPN4, LIMD1, SLC48A1, AOPEP, LAMP3, SVBP, IARS1, LIMD1-AS1, LAMA3, ZNF467,
ALG1L1P, XPR1, CASKIN1, PLAC8, PCBD2, PCF11, FAM227A, HDGF, DAPK2, XBP1, PHOSPHO2-KLHL23, HSF2BP, USP42, C2orf68, EIF3CL, POLR2K, PWWP2A, PRKCI, ZNF146, SULT1A2, ZNF718, APC2, AMN1, ERGIC2, NOP2,
SLC2A8, NTN4, PLAAT4, ZNF442, TRIM22, NEBL, NRARP, DNAJB13, MRPS35, TRMT61B, KIF27, C2orf92, PYCR1, MCCC1, NACA2, KLHL23, KIF24, TJP2, ISY1-RAB43, CTPS1, CCDC125, PIANP, ZBTB44, YBEY, RMI1,
KALRN, ACSBG2, SLC6A9, EMG1, SLC16A14, PAPSS1, C10orf143, UBE2R2, SPTBN2, STK38, ZCWPW1, ELAPOR1, ISY1, SOX9, STK38L, IFFO1, TCEA3, DNMT3B, CHEK1, IER2, CAMK1D, ABLIM2, CHRAC1, MLXIPL, DSTNP2,
ANKMY1, TMEM123, RBM12, SPDYE3, ZIC2, R3HDM4, RPRD2, POLR3B, SCARA3, ERCC6L2, JUP, WDR4, CKS2, PKP2, ZNF607, CDRT4, PIBF1, UBE4A, SEMA4D, H4C16, SIAH2, UBQLN1, WDR70, MGAT3, SCAMP4,
SIK3, CFLAR-AS1, SEMA4A, DNPEP, PARP12, RAD50, NMNAT1, UQCC1, QTGAL, ADM2, ADAP2, EIF1B-AS1, ZNF554, KDM4A, LOC731605, TMEM41A, WNK1, GALNT6, SMAD7, YARS2, NCAPD2, IPO5P1, TOPORS, NEK11, PAPOLG,
GUCY2C, ICOSLG, MYBL2, RIDA, PICALM, GNA15, ZCCHC7, SNX31, DIAPH1, TAPBP, H6PD, PLGRKT, JAK3, EXPH5, ASS1, TAF12, SDC1, MTSS1, NOTUM, KLHL12, ING4, MYLK-AS1, ZSWIM5, PLXNB1, CYP2S1,
CASP3, MCM3AP, MYO5B, STOX1, PLAGL1, EEFSEC, BCL2L1, ASCC2, MYO1F, LOC100127974, DEF6, PSME4, HOXB9, KCNJ14, NUAK2, ZNF713, NSMCE1, EIF2AK1, TESK1, CPNE1, UCN, STT3A, DPAGT1, TEFM, SFPQ,
ZNF710, PAQR6, ZNF217, HSD17B6, MTF1, MUC3B, SIX4, LOC100506411, FBL, ZNF639, PGAP2, VIPR1, NLRX1, SPIN1, TTC12, COL17A1, SAMD12, SERP1, KDM4A-AS1, PSTPIP2, DIP2A, CCDC90B, SLC2A4, TNFRSF10A-DT, RPL13P5,
EFNA2, SELENOH, PBX1, SPAG16, SRPRA, LARGE2, TOMM5, TVP23C, FOXJ2, GRIN2D, OTULINL, OXTR, TVP23C-CDRT4, RSPH1, GK5, IGFBP2, TMOD4, AAR2, ANK1, KDM2A, KLF10, VPS51, NECAP1, MORN1, EXO5,
ZNF346, GALNT10, PXMP2, DDX10, SH2D3A, GOLGA2P7, DLK2, DLGAP3, HHIPL2, AMH, YTHDC1, CFAP263, LGALS9, LOC100507033, IQCB1, CARD8-AS1, YBX3, EPHB2, WNT5B, ODF2, ZSCAN31, CNOT2, GMEB2, RSPH9, PARG,
MUC20, SMIM22, EXOSC3, STAC3, NDUFV3, WDR53, HMGB2, RHNO1, BCCIP, HMGA1P4, ZFAT, SNX15, IPO5, SCRN1, TAS2R5, SIPA1L3, NANS, LOC100128361, GRID2IP, JPH3, NGLY1, LANCL2, RASA4B, RPRD1B, MYCBP,
LOC100129361, YY1AP1, FBXO24, CFB, CEP164, GJA9-MYCBP, SRD5A1, HOMEZ, ARMC8, BBOF1, WWC3, HMGCS1, LOC100506071, LOC100134822, UBA5, SLC25A17, SAXO4, BLMH, CARD8, ANAPC16, PARP11, ZNF202, USP2-AS1, HYOU1, FAM86FP,
CNN2, LOC100507487, MARK2, GBA2, RBP5, ZNF799, OCIAD2, B4GALT1, CMBL, MSMP, FBXL14, FAM76B, ZNF274, GTF3C1, PCNT, PTPN6, GPR162, TNFSF13, TRIM69, EIF4E2, SYT7, TLCD3B, SRPRB, PCSK7, THAP2,
RBM10, ZPR1, EEF1G, WWP2, RNF207, LYG2, DNAJA1, NME7, GALNT7, ADGRV1, NEIL3, PIK3AP1, PPME1, ZFP69, TTC27, TSACC, VIPAS39, KPTN, ATN1, YBX3P1, RASSF5, ZNF782, SENP2, STEEP1, BCLAF1,
CAMK2B, BRD4, EBF4, MTO1, SIPA1L1, GCGR, SYTL1, ZNF443, RFK, CORO6, GALM, MEF2B, C2CD5, GTF3C2
